Organism: Candida dubliniensis CD36
Source: Gene Ontology annotations
Aspect: biological process
Evidence codes: IEA electronic annotation

Genes annotated directly: acts upstream of or within, IEA (4):
- DAD2 (Dad2p)
- DUO1 (Duo1p)
- MTW1 (MIND complex subunit)
- YCS4 (condensin subunit)

Further genes annotated to more specific terms (109):
ACC1 AFL1 ARP3 BMH1 BNI1 BRN1 BUB1 CD36_00310 CD36_03960 CD36_05460 CD36_06220 CD36_06270 CD36_06980 CD36_10560 CD36_15730 CD36_19720 CD36_22530 CD36_23140 CD36_26170 CD36_27700 CD36_27820 CD36_29310 CD36_32280 CD36_32490 CD36_34770
CD36_40520 CD36_41840 CD36_45000 CD36_46680 CD36_54950 CD36_60210 CD36_60470 CD36_65610 CD36_71660 CD36_72380 CD36_72430 CD36_80760 CD36_84700 CD36_84980 CDC14 CDC23 CDC28 CDC45 CDC5 CDC54 CDC6 CDC7 CDH1 CLB2 CLB4
CMD1 COF1 DBF2 DDC1 DNA2 DPB2 FAS2 GCN1 GCN2 GIN4 GLE2 GSC1 HHT2 HHT21 HTA1 IPL1 KAR3 KIN2 MCD1 MCM6 MEC1 MEC3 MLC1 MRE11 MYO1
MYO2 MYO5 NUF2 ORC1 PIF1 POL1 POL2 POL3 POL30 PRI2 PSF1 PSF2 PSF3 RAD51 RAD53 RFA1 RFC2 RGD1 RPN10 RVS161 SCP1 SGS1 SKP1 SMT3 SPC98
SWI6 TEL1 TOP2 TPM2 TUB1 TUB2 TUB4 VPS4 YPT31

GO term: mitotic cell cycle
Progression through the phases of the mitotic cell cycle, the most common eukaryotic cell cycle, which canonically comprises four successive phases called G1, S, G2, and M and includes replication of the genome and the subsequent segregation of chromosomes into daughter cells. In some variant cell cycles nuclear replication or nuclear division may not be followed by cell division, or G1 and G2 phases may be absent.
Identifier: GO:0000278
Parent terms: is a cell cycle
Child terms with annotated genes: mitotic cell cycle process (109)
